# primary microcephaly

Organism: Drosophila melanogaster
Source: Alliance of Genome Resources disease annotations
Evidence codes: IEA electronic annotation

A microcephaly characterized by microcephaly present at birth, where the brain is small but has normal architecture, and nonprogressive mental retardation.

Associated genes (2):
- CG9107 (uncharacterized protein): implicated via orthology, IEA based on rrp7a (Dre)
- sti (sticky): implicated via orthology, IEA based on CIT (Hsa)

Further genes annotated to more specific terms (38):
ALiX, Ankle2, asp, barr, bchs, beta'COP, Bub1, BubR1, cana, Cap-D2, Cap-D3, Cdk4, Cep135, CG10366, CG4282, CG4707, CG6254, CG8388, cmet, cnn, Lam, LamC, MCPH1, neb, Nup37,
ph-d, ph-p, Sas-4, Sas-6, Sdic1, Sdic2, Sdic3, Sdic4, SdicA, SdicB, SdicC, sw, Wdr62

Identifier: DOID:0070297
Parent terms: is a microcephaly
Child terms with annotated genes: autosomal dominant primary microcephaly (3); autosomal recessive primary microcephaly (37)
